# RIOK3 (RIO kinase 3)

Organism: Homo sapiens
Source: KEA3, Cheng.PPI library
Content: binding partners compiled by Cheng and colleagues

Interacting proteins (15):
- ARL1 (ARF like GTPase 1)
- BCL2L11 (BCL2 like 11)
- CALM1 (calmodulin 1)
- CASP10 (caspase 10)
- CDC42 (cell division cycle 42)
- CREB3L3 (cAMP responsive element binding protein 3 like 3)
- ELAVL1 (ELAV like RNA binding protein 1)
- FBL (fibrillarin rRNA 2'-O-methyltransferase)
- MAGEA6 (MAGE family member A6)
- PAK2 (p21 (RAC1) activated kinase 2)
- PSMB1 (proteasome 20S subunit beta 1)
- PSMC4 (proteasome 26S subunit, ATPase 4)
- RUVBL2 (RuvB like AAA ATPase 2)
- SSR4 (signal sequence receptor subunit 4)
- TULP3 (TUB like protein 3)
